GO term: sphingolipid catabolic process
Species: Arabidopsis thaliana
Database: Gene Ontology annotations
Description: The chemical reactions and pathways resulting in the breakdown of sphingolipids, any of a class of lipids containing the long-chain amine diol sphingosine or a closely related base (a sphingoid).
Identifier: GO:0030149
Synonyms: sphingolipid breakdown; sphingolipid catabolism; sphingolipid degradation
Parent terms: is a sphingolipid metabolic process; is a lipid catabolic process
Child terms with annotated genes: glycosphingolipid catabolic process (4); ceramide catabolic process (7); sphingoid catabolic process (2)
Aspect: biological process
Evidence codes: IBA biological aspect of ancestor; IGI genetic interaction; IMP mutant phenotype

Genes annotated directly (3):
- AT1G18720 (ER membrane protein, putative (DUF962)): involved in, IMP PMID:37619867
- AT1G74440 (ER membrane protein, putative (DUF962)): involved in, IGI with AT1G18720 PMID:37619867
- DPL1 (dihydrosphingosine phosphate lyase): acts upstream of or within, IMP PMID:17635905; IGI with SGD:S000002702 PMID:18849574 | involved in, IBA

Further genes annotated to more specific terms (7):
AT4G10060, AT1G33700, AT5G49900, AT5G58980, AT1G07380, AT3G24180, AT2G38010
